GO term: nucleus (part 4 of 6)
Species: Schizosaccharomyces pombe
Database: Gene Ontology annotations
Description: A membrane-bounded organelle of eukaryotic cells in which chromosomes are housed and replicated. In most cells, the nucleus contains all of the cell's chromosomes except the organellar chromosomes, and is the site of RNA synthesis and processing. In some species, or in specialized cell types, RNA metabolism or DNA replication may be absent.
Identifier: GO:0005634
Synonyms: cell nucleus
Parent terms: is a intracellular membrane-bounded organelle
Child terms with annotated genes: nuclear envelope (175); nuclear microtubule (1); nuclear lumen (689); nuclear inclusion body (22); nucleus leading edge (8); mitotic nuclear bridge (9); nuclear protein-containing complex (739); ascospore-type prospore nucleus (2)
Aspect: cellular component
Evidence codes: EXP inferred from experiment; HDA high-throughput direct assay; IBA biological aspect of ancestor; IC inferred by curator; IDA direct assay; IEA electronic annotation; IGI genetic interaction; IMP mutant phenotype; IPI physical interaction; ISM sequence model; ISO sequence orthology; ISS sequence or structural similarity; NAS non-traceable author statement; TAS traceable author statement

Genes annotated directly, continued:
- rad13: is active in, HDA PMID:16823372 | located in, IEA
- rad15: is active in, HDA PMID:16823372; IBA | located in, IEA
- rad16: is active in, HDA PMID:16823372 | located in, IEA
- rad17: is active in, IDA PMID:11313455; IDA PMID:8846774; IBA | located in, IEA
- rad2: is active in, HDA PMID:16823372; IBA | located in, IEA
- rad21: is active in, IDA PMID:10440376; IDA (existence overlaps mitotic M phase) PMID:11069892; HDA PMID:16823372; IDA PMID:7706319 | located in, NAS PMID:11069892; IEA
- rad24: is active in, IDA PMID:24478458
- rad25: is active in, HDA PMID:16823372
- rad26: is active in, IDA PMID:12697061; HDA PMID:16823372; IDA PMID:8846774 | located in, NAS PMID:10559981; IEA
- rad3: is active in, IBA | located in, NAS PMID:10559981; IEA
- rad31: is active in, HDA PMID:16823372
- rad4: is active in, HDA PMID:16823372; IDA PMID:24074952; IDA PMID:7957098; IDA PMID:8846774 | located in, IEA
- rad50: located in, EXP PMID:12944482; NAS PMID:22705791; IEA
- rad51: is active in, HDA PMID:16823372 | located in, EXP PMID:34157114; IEA
- rad52: is active in, HDA PMID:16823372; IDA (existence overlaps meiotic G2 phase) PMID:29123917; IBA | located in, IEA
- rad54: is active in, HDA PMID:16823372; IBA | located in, IEA
- rad55: is active in, HDA PMID:16823372 | located in, IEA
- rad57: is active in, HDA PMID:16823372 | located in, IEA
- rad60: is active in, IDA PMID:11971984; IBA | located in, IEA
- rad8: is active in, HDA PMID:16823372; IBA | located in, IEA
- rad9: is active in, HDA PMID:16823372; IDA PMID:8846774 | located in, IEA
- raf1: is active in, IDA PMID:16040243; HDA PMID:16823372 | located in, EXP PMID:18345014; IEA
- raf2: is active in, IDA PMID:16040243 | located in, EXP PMID:16823372; EXP PMID:18345014; IEA
- rap1: is active in, HDA PMID:10759889; HDA PMID:16823372 | located in, IEA
- ras1: is active in, HDA PMID:16823372
- rav2: is active in, HDA PMID:16823372 | located in, IEA
- rba50: is active in, HDA PMID:16823372 | located in, IEA
- rbk1: is active in, HDA PMID:16823372 | located in, IEA
- rbm10: is active in, HDA PMID:16823372; IDA PMID:33468217; IBA | located in, IEA
- rbm17: is active in, HDA PMID:16823372
- rbm8: is active in, HDA PMID:16823372 | located in, IEA
- rbx1: is active in, IDA PMID:12167173; HDA PMID:16823372; IBA | located in, IEA
- rcd1: is active in, HDA PMID:16823372
- rcm1: is active in, HDA PMID:16823372
- rcn1: is active in, HDA PMID:16823372; IBA
- rct1 (RRM-containing cyclophilin Rct1): is active in, HDA PMID:16823372; IDA PMID:17339332; IBA | located in, IEA
- rdh54: is active in, HDA PMID:16823372; IDA (existence overlaps meiosis II cell cycle phase) PMID:21084840; IBA | located in, IEA
- rdi1: is active in, HDA PMID:16823372 | located in, IEA
- rdl1: is active in, IDA PMID:16710300; HDA PMID:16823372 | located in, IEA
- rdp1: is active in, IDA PMID:15607976; HDA PMID:16823372; IDA PMID:22895252 | located in, EXP PMID:12193640; NAS PMID:15607976; IEA
- rec10: is active in, HDA PMID:16823372; IDA (existence overlaps meiotic prophase I) PMID:25579976 | located in, EXP PMID:23395004; EXP PMID:31665745; EXP PMID:33825974; IEA
- rec11 (meiotic cohesin complex STAG protein Rec11): is active in, HDA PMID:16823372; IDA (existence overlaps meiotic prophase I) PMID:25579976; IBA | located in, IEA
- rec12: is active in, HDA PMID:16823372 | located in, IEA
- rec14: is active in, HDA PMID:16823372; IBA
- rec15: is active in, HDA PMID:16823372 | located in, EXP PMID:31665745; IEA
- rec24: is active in, HDA PMID:16823372 | located in, IEA
- rec25: is active in, HDA PMID:16823372 | located in, EXP PMID:23395004; IDA PMID:28469148; EXP PMID:33825974; IEA
- rec27: is active in, HDA PMID:16823372 | located in, EXP PMID:23395004; EXP PMID:33825974; IEA
- rec6: is active in, NAS
- rec7: is active in, IDA (existence overlaps meiotic cell cycle phase) PMID:11156975; HDA PMID:16823372
- rec8 (meiotic cohesin complex kleisin subunit Rec8): is active in, IDA (existence overlaps meiotic prophase I) PMID:10440376; IDA (existence overlaps meiotic S phase) PMID:10440376; HDA PMID:16823372 | located in, EXP PMID:31665745; IEA
- red1: is active in, HDA PMID:16823372 | located in, IEA | part of, IDA PMID:21317872
- red5: is active in, HDA PMID:16823372; IDA PMID:23658229; IBA | located in, IEA
- rem1: is active in, HDA PMID:16823372; IBA
- rep1: is active in, HDA PMID:16823372 | located in, IEA
- rep2: is active in, HDA PMID:16823372
- res1: is active in, HDA PMID:16823372
- res2: is active in, HDA PMID:16823372
- ret2: is active in, HDA PMID:16823372 | located in, IEA
- ret3 (coatomer zeta subunit protein): is active in, HDA PMID:16823372
- rev1: is active in, HDA PMID:16823372; IBA
- rev3: is active in, HDA PMID:16823372; IBA | located in, IEA
- rev7: is active in, HDA PMID:16823372; IBA | located in, IEA
- rex1 (3'-5'- exoribonuclease Rex1): is active in, HDA PMID:16823372; IBA | located in, IEA
- rex2: is active in, HDA PMID:16823372 | located in, IEA
- rex3: is active in, HDA PMID:16823372; IBA | located in, IEA
- rfc1: is active in, HDA PMID:16823372; IBA
- rfc2: is active in, HDA PMID:16823372; IBA | located in, NAS PMID:20505337; IEA
- rfc3: is active in, HDA PMID:16823372; IBA | located in, NAS PMID:20505337; IEA
- rfc4: is active in, HDA PMID:16823372; IBA | located in, NAS PMID:20505337; IEA
- rfc5: is active in, HDA PMID:16823372; IBA | located in, NAS PMID:20505337; IEA
- rfp1: is active in, HDA PMID:16823372; IDA PMID:17502373; IDA PMID:17762865 | located in, EXP PMID:17762864; IEA
- rfp2: is active in, HDA PMID:16823372; IDA PMID:17502373; IBA | located in, EXP PMID:17762865; IEA
- rga1: is active in, HDA PMID:16823372 | located in, EXP PMID:11737264; IEA
- rgf1: is active in, HDA PMID:16823372; IDA (existence overlaps mitotic intra-S DNA damage checkpoint signaling) PMID:24478458
- rgp1: is active in, HDA PMID:16823372
- rgs1: is active in, IDA (existence overlaps cellular response to pheromone) PMID:11554925; HDA PMID:16823372 | located in, IEA
- rhb1: is active in, HDA PMID:16823372
- rhn1: is active in, HDA PMID:16823372; IDA PMID:22912768
- rho1: is active in, HDA PMID:16823372
- rho2: is active in, HDA PMID:16823372
- rho3 (Rho family GTPase Rho3): is active in, HDA PMID:16823372
- rho5: is active in, HDA PMID:16823372
- rhp16: is active in, HDA PMID:16823372; IBA | located in, IEA
- rhp23: is active in, IDA PMID:11788722; HDA PMID:16823372 | located in, IEA
- rhp26: is active in, HDA PMID:16823372; IBA | located in, IEA
- rhp41 (DNA repair protein Rhp41): is active in, HDA PMID:16823372; IBA | located in, IEA
- rhp6: is active in, HDA PMID:16823372 | located in, IEA
- rhp7: is active in, HDA PMID:16823372 | located in, IEA
- rib1 (GTP cyclohydrolase): is active in, HDA PMID:16823372 | located in, IEA
- rib2: is active in, HDA PMID:16823372 | located in, IEA
- rib3: is active in, HDA PMID:16823372
- rib4: is active in, HDA PMID:16823372
- rib5: is active in, HDA PMID:16823372
- rib7: is active in, HDA PMID:16823372
- rif1: is active in, HDA PMID:16823372; IBA | located in, IEA
- rik1: is active in, HDA PMID:16823372; IBA | located in, EXP PMID:18345014; IEA
- rio2: is active in, HDA PMID:16823372; IBA | located in, IEA
- rit1: is active in, HDA PMID:16823372
- rix1: is active in, HDA PMID:16823372; IBA | located in, ISS; IEA
- rix7: is active in, HDA PMID:16823372; IBA | located in, IEA
- rlc1: is active in, HDA PMID:16823372
- rlp1: is active in, HDA PMID:16823372 | located in, IEA
- rlp24: is active in, HDA PMID:16823372 | located in, ISS; IEA
- rmn1: is active in, HDA PMID:10759889; HDA PMID:16823372; IDA PMID:22936388; IBA | located in, IEA
- rmp1: is active in, HDA PMID:16823372
- rmt1: is active in, IDA PMID:15175657; HDA PMID:16823372; IBA | located in, IEA
- rmt2: is active in, HDA PMID:16823372; IBA | located in, IEA
- rna1: is active in, IDA (existence overlaps meiotic prophase II) PMID:20970342; IDA (existence overlaps meiotic anaphase II) PMID:20970342; IBA
- rna14: is active in, HDA PMID:16823372; IDA PMID:26581324 | located in, IEA
- rna15: is active in, HDA PMID:16823372 | located in, IEA
- rnf10: is active in, HDA PMID:10759889 | located in, IEA
- rng8: is active in, HDA PMID:16823372
- rnh1: is active in, HDA PMID:16823372; IBA
- rnh202: is active in, HDA PMID:16823372 | located in, IEA
- rnh203: is active in, HDA PMID:16823372
- rnp24: is active in, HDA PMID:16823372; IBA | located in, IEA
- rns1: is active in, HDA PMID:16823372 | located in, IEA
- rox3: is active in, HDA PMID:16823372 | located in, IEA
- rpa12: is active in, HDA PMID:16823372
- rpa34: is active in, HDA PMID:16823372
- rpa43: is active in, HDA PMID:16823372
- rpa49: is active in, HDA PMID:16823372
- rpb1: is active in, HDA PMID:16823372 | located in, NAS PMID:19458260; ISS; IEA
- rpb10: is active in, HDA PMID:16823372 | located in, NAS PMID:16877568; NAS PMID:19458260; IEA
- rpb11: is active in, HDA PMID:16823372 | located in, NAS PMID:19458260; IEA
- rpb2: is active in, HDA PMID:16823372 | located in, NAS PMID:19458260; IEA
- rpb3: is active in, HDA PMID:16823372 | located in, NAS PMID:19458260; IEA
- rpb4: is active in, HDA PMID:16823372 | located in, NAS PMID:19458260; IEA
- rpb5: is active in, HDA PMID:16823372 | located in, NAS PMID:16877568; NAS PMID:19458260; IEA
- rpb6: is active in, HDA PMID:16823372 | located in, NAS PMID:16877568; NAS PMID:19458260; IEA
- rpb7: is active in, HDA PMID:16823372 | located in, NAS PMID:19458260; IEA
- rpb8: is active in, HDA PMID:16823372 | located in, NAS PMID:16877568; NAS PMID:19458260; IEA
- rpb9: is active in, HDA PMID:16823372 | located in, NAS PMID:19458260
- rpc1: located in, NAS PMID:16877568; IEA
- rpc10: is active in, HDA PMID:16823372 | located in, NAS PMID:16877568; NAS PMID:19458260; IEA
- rpc11: is active in, HDA PMID:16823372 | located in, NAS PMID:16877568
- rpc17: is active in, HDA PMID:16823372 | located in, NAS PMID:16877568; IEA
- rpc19 (DNA-directed RNA polymerase I and III subunit Rpc19): located in, NAS PMID:16877568; IEA
- rpc2: located in, NAS PMID:16877568; IEA
- rpc25: is active in, HDA PMID:16823372 | located in, NAS PMID:16877568; IEA
- rpc31: is active in, HDA PMID:16823372 | located in, NAS PMID:16877568; IEA
- rpc34 (DNA-directed RNA polymerase III complex subunit Rpc34): is active in, HDA PMID:16823372 | located in, NAS PMID:16877568; IEA
- rpc37: is active in, HDA PMID:16823372 | located in, NAS PMID:16877568; IEA
- rpc40: is active in, HDA PMID:16823372 | located in, NAS PMID:16877568; ISS; IEA
- rpc53: is active in, HDA PMID:16823372 | located in, NAS PMID:16877568; IEA
- rpc82 (DNA-directed RNA polymerase III complex subunit Rpc82): is active in, HDA PMID:16823372 | located in, NAS PMID:16877568; IEA
- rpe1: is active in, HDA PMID:16823372
- rpf1: is active in, HDA PMID:16823372
- rpf2: is active in, HDA PMID:16823372
- rpl14: is active in, HDA PMID:16823372 | located in, IEA
- rpl15: is active in, HDA PMID:16823372 | located in, IEA
- rpl1502: is active in, HDA PMID:16823372 | located in, IEA
- rpl2301: is active in, HDA PMID:16823372 | located in, IEA
- rpl2302: is active in, HDA PMID:16823372 | located in, IEA
- rpl26: is active in, HDA PMID:16823372 | located in, IEA
- rpl2701: is active in, HDA PMID:16823372 | located in, IEA
- rpl2801: is active in, HDA PMID:16823372 | located in, IEA
- rpl3202: is active in, HDA PMID:16823372 | located in, IEA
- rpl4101: is active in, HDA PMID:16823372 | located in, IEA
- rpl6 (60S ribosomal protein eL6): is active in, HDA PMID:16823372 | located in, IEA
- rpl701: is active in, HDA PMID:16823372 | located in, IEA
- rpl803: is active in, HDA PMID:16823372 | located in, IEA
- rpl901: is active in, HDA PMID:16823372 | located in, IEA
- rpl902: is active in, HDA PMID:16823372 | located in, IEA
- rpn10: is active in, HDA PMID:16823372 | located in, IEA
- rpn11: is active in, HDA PMID:16823372; IDA (existence overlaps single-celled organism vegetative growth phase) PMID:20133687; HDA PMID:20838651; IDA (existence overlaps meiosis II cell cycle phase) PMID:9822592; 1 more
- rpn12: is active in, HDA PMID:16823372; IBA
- rpn1301: is active in, HDA PMID:16823372; IBA | located in, IEA
- rpn1302: is active in, HDA PMID:16823372; IBA | located in, IEA
- rpn2: is active in, HDA PMID:16823372; IBA
- rpn3: is active in, TAS PMID:9822592
- rpn501: is active in, IDA PMID:12553909; HDA PMID:16823372 | located in, IEA
- rpn502: is active in, IDA PMID:12553909 | located in, IEA
- rpn6: is active in, HDA PMID:16823372
- rpn7: is active in, HDA PMID:16823372; IBA | located in, IEA
- rpn8: is active in, HDA PMID:16823372
- rpp21: is active in, HDA PMID:16823372
- rpp40: is active in, HDA PMID:16823372
- rpr2: is active in, HDA PMID:16823372 | located in, IEA
- rps001: is active in, HDA PMID:16823372 | located in, IEA
- rps1101: is active in, HDA PMID:16823372 | located in, IEA
- rps1202: is active in, HDA PMID:16823372
- rps1401: is active in, HDA PMID:16823372 | located in, IEA
- rps1402: is active in, HDA PMID:16823372 | located in, IEA
- rps1501: is active in, HDA PMID:16823372 | located in, IEA
- rps1502: is active in, HDA PMID:16823372 | located in, IEA
- rps1802: is active in, HDA PMID:16823372 | located in, IEA
- rps1901: is active in, HDA PMID:16823372 | located in, IEA
- rps1902: is active in, HDA PMID:16823372 | located in, IEA
- rps21: is active in, HDA PMID:16823372 | located in, IEA
- rps2201: is active in, HDA PMID:16823372 | located in, IEA
- rps23: is active in, HDA PMID:16823372 | located in, IEA
- rps2302: is active in, HDA PMID:16823372; IDA PMID:29083304 | located in, IEA
- rps29: is active in, HDA PMID:16823372 | located in, IEA
- rps3001: is active in, HDA PMID:16823372 | located in, IEA
- rps7: is active in, HDA PMID:16823372 | located in, IEA
- rpt1: is active in, HDA PMID:16823372 | located in, IEA
- rpt2: is active in, HDA PMID:16823372 | located in, IEA
- rpt4: is active in, HDA PMID:16823372
- rpt6: is active in, HDA PMID:16823372 | located in, IEA
- rqh1 (RecQ type DNA helicase Rqh1): is active in, IBA | located in, EXP PMID:12724426; IEA
- rqt4: is active in, ISS | located in, IEA
- rrb1: is active in, HDA PMID:16823372
- rrn10: is active in, HDA PMID:16823372
- rrn11: is active in, HDA PMID:16823372 | located in, IEA
- rrn3: is active in, HDA PMID:16823372; IBA | located in, IEA
- rrn5: is active in, HDA PMID:16823372
- rrn6: is active in, HDA PMID:16823372 | located in, IEA
- rrn7: is active in, HDA PMID:16823372
- rrp1: is active in, HDA PMID:16823372; IDA (existence overlaps single-celled organism vegetative growth phase) PMID:19185548; IDA (existence overlaps cellular response to methyl methanesulfonate) PMID:19185548; IBA | located in, IEA
- rrp12: is active in, HDA PMID:16823372 | located in, IEA
- rrp14: is active in, HDA PMID:16823372
- rrp17: is active in, HDA PMID:16823372
- rrp2: is active in, HDA PMID:16823372; IBA | located in, EXP PMID:28552615; IEA
- rrp3: is active in, HDA PMID:16823372; IBA | located in, IEA
- rrp36: is active in, HDA PMID:16823372
- rrp4: is active in, HDA PMID:16823372 | located in, IEA
- rrp41 (exosome 3'-5' phosphorolytic exoribonuclease Rrp41): is active in, HDA PMID:16823372
- rrp42: is active in, HDA PMID:16823372
- rrp43: is active in, HDA PMID:16823372
- rrp45: is active in, HDA PMID:16823372
- rrp46 (exosome subunit Rrp46): is active in, HDA PMID:16823372
- rrp6: is active in, HDA PMID:16823372
- rrp7: is active in, HDA PMID:16823372
- rrp8: is active in, HDA PMID:16823372
- rrp9 (U3 snoRNP-associated protein Rrp9): is active in, HDA PMID:16823372 | located in, IEA
- rrs1 (ribosome biogenesis protein Rrs1): is active in, HDA PMID:16823372 | located in, IEA
- rsa1: is active in, HDA PMID:16823372
- rsa4 (ribosome biogenesis protein Rsa4): is active in, HDA PMID:16823372
- rsc1: is active in, HDA PMID:16823372 | located in, IEA
- rsc4: is active in, HDA PMID:16823372 | located in, IEA
- rsc58: is active in, HDA PMID:16823372; IBA | located in, IEA
- rsc7: is active in, HDA PMID:16823372 | located in, IEA
- rsc9: is active in, HDA PMID:16823372 | located in, IEA
- rsd1: is active in, HDA PMID:16823372 | located in, IEA
- rsm1 (zinc finger C3HC-type containing RNA export factor Rsm1): is active in, HDA PMID:16823372 | located in, IEA
- rst2: is active in, HDA PMID:10759889; IDA (existence overlaps cellular response to glucose starvation) PMID:11739717; HDA PMID:16823372; IDA PMID:20634885; 4 more | located in, IEA
- rsv1: is active in, HDA PMID:16823372; IBA | located in, IEA
- rsv2: is active in, HDA PMID:16823372 | located in, IEA
- rtc3: is active in, HDA PMID:16823372 | located in, IEA
- rtc5: is active in, HDA PMID:16823372; IBA
- rtf1: is active in, HDA PMID:16823372; IBA | located in, IEA
- rtf2: is active in, HDA PMID:16823372; IDA PMID:19416828; IBA | located in, IEA
- rti1 (DNA repair and recombination protein): is active in, HDA PMID:16823372; IBA | located in, IEA
- rtp1: is active in, HDA PMID:16823372 | located in, IEA
- rtr1 (RNA polymerase II CTD phosphatase Rtr1): is active in, ISM | located in, IEA
- rtt109: is active in, HDA PMID:16823372; IBA | located in, IEA
- rum1: is active in, HDA PMID:16823372 | located in, IEA
- rvb1: is active in, HDA PMID:16823372 | located in, IEA
- rvb2: is active in, HDA PMID:16823372 | located in, IEA
- rxt2: is active in, HDA PMID:16823372 | located in, IEA
- ryh1: is active in, HDA PMID:16823372 | located in, IEA
- sac3: is active in, HDA PMID:16823372; IBA
- sac32: is active in, HDA PMID:16823372; IBA
- saf1: is active in, HDA PMID:16823372
- saf2: is active in, HDA PMID:16823372 | located in, IEA
- saf4: is active in, HDA PMID:16823372 | located in, IEA
- saf5: is active in, HDA PMID:16823372; IDA PMID:24298023 | located in, IEA
- sak1: is active in, HDA PMID:16823372; IBA | located in, IEA
- sal3: is active in, HDA PMID:10759889; IDA PMID:12399381; HDA PMID:16823372; IBA | located in, IEA
- sam1: is active in, HDA PMID:16823372
- san1: is active in, HDA PMID:16823372; IDA PMID:21324894 | located in, IEA
- sap1: is active in, HDA PMID:16823372 | located in, IEA
- sap10: is active in, HDA PMID:16823372
- sap114: is active in, HDA PMID:16823372 | located in, IEA
- sap145: is active in, HDA PMID:16823372 | located in, IEA
- sap18: is active in, HDA PMID:16823372; IBA | located in, IEA
- sap49: is active in, HDA PMID:16823372 | located in, IEA
- sap61: is active in, HDA PMID:16823372 | located in, IEA
- sap62: is active in, HDA PMID:16823372 | located in, IEA
- saw1 (DNA recombination protein Saw1): is active in, HDA PMID:16823372 | located in, IEA
- scd1: is active in, IDA PMID:12972551; HDA PMID:16823372; IBA | located in, IEA
- scd2: is active in, HDA PMID:16823372
- scl1: is active in, HDA PMID:16823372; IBA | located in, IEA
- scm3: is active in, HDA PMID:16823372 | located in, IEA
- scn3: is active in, HDA PMID:16823372
- scr1: is active in, IDA (existence overlaps cellular response to glucose stimulus) PMID:22140232; IDA PMID:25411338; IBA | located in, IEA
- sda1: is active in, HDA PMID:16823372
- sdc1: is active in, HDA PMID:16823372 | located in, NAS PMID:25356590; IEA
- sde2: is active in, HDA PMID:16823372; IDA PMID:28947618 | located in, IDA PMID:21333630; IEA
- sdj1: is active in, HDA PMID:16823372; IDA PMID:24758716; IDA PMID:26152728; IBA | located in, IEA
- sdo1: is active in, HDA PMID:16823372 | located in, IEA
- sds21: is active in, HDA PMID:16823372; IBA
- sds22: is active in, IDA PMID:15335873; HDA PMID:16823372; IDA PMID:1846086 | located in, IEA
- sds23: is active in, IDA (existence overlaps meiotic cell cycle phase) PMID:16819157; IDA (existence overlaps mitotic cell cycle phase) PMID:16819157; HDA PMID:16823372 | located in, EXP PMID:9242669; IEA
- seb1: is active in, HDA PMID:16823372; EXP PMID:28367989 | located in, IEA
- sec10: is active in, HDA PMID:16823372
- sec13: is active in, HDA PMID:16823372
- sec2302: is active in, HDA PMID:16823372
- sec27: is active in, HDA PMID:16823372
- sec39: is active in, HDA PMID:16823372
- sec6: is active in, HDA PMID:16823372 | located in, IEA
- sec65: is active in, HDA PMID:16823372 | located in, IEA
- sec67: is active in, HDA PMID:16823372; IBA | located in, IEA
- seh1: is active in, HDA PMID:16823372
- sen1: is active in, HDA PMID:16823372 | located in, IEA
- sen15: is active in, HDA PMID:16823372
- sep1: is active in, IDA PMID:10996305; IBA | located in, IEA
- set1: located in, NAS PMID:25356590; IEA
- set10 (ribosomal lysine methyltransferase Set10): is active in, HDA PMID:16823372; IBA | located in, IEA
- set11: is active in, HDA PMID:16823372; IBA
- set13 (ribosome L32 lysine methyltransferase Set13): is active in, HDA PMID:16823372; IDA PMID:20444689; IBA | located in, IEA
- set2: is active in, HDA PMID:16823372; IBA | located in, IEA
- set3: is active in, HDA PMID:16823372; IDA PMID:22347452 | located in, IEA
- set5: is active in, HDA PMID:16823372 | located in, ISS; IEA
- set6: is active in, HDA PMID:16823372; IBA | located in, IEA
- set7: is active in, IDA PMID:30773398 | located in, IEA
- set8: is active in, HDA PMID:16823372; IBA | located in, IEA
- set9: is active in, HDA PMID:16823372; IBA | located in, IEA
- sfc1: is active in, NAS | located in, NAS PMID:23921640; IEA
- sfc2: is active in, HDA PMID:16823372 | located in, IEA
- sfc3: is active in, HDA PMID:16823372; IBA | located in, NAS PMID:23921640
- sfc4: is active in, HDA PMID:16823372; IBA | located in, NAS PMID:23921640; IEA
- sfc6: is active in, HDA PMID:16823372; IBA | located in, NAS PMID:23921640; IEA
- sfc7: is active in, IC | located in, NAS PMID:23921640; ISS; IEA
- sfc9: is active in, HDA PMID:16823372 | located in, NAS PMID:23921640; IEA
- sfh1: is active in, HDA PMID:16823372; IDA PMID:30155942; IBA | located in, EXP PMID:14655046; IEA
- sfi1: is active in, HDA PMID:16823372 | located in, EXP PMID:10620777; IEA
- sfp1: is active in, HDA PMID:16823372; IBA | located in, IEA
- sfr1: is active in, HDA PMID:16823372; IDA PMID:17304215; IDA PMID:18769921 | located in, IEA
- sgf29: is active in, HDA PMID:16823372 | located in, IEA
- sgf73: is active in, HDA PMID:16823372; IBA | located in, IEA
- sgo1: is active in, IDA (existence overlaps meiotic metaphase I) PMID:14972679; HDA PMID:16823372 | located in, IEA
- sgo2: is active in, HDA PMID:16823372 | located in, IEA
- sgt1 (snRNP binding protein Sgt1): is active in, IDA PMID:16408318; IBA | located in, IEA
- shf1: is active in, HDA PMID:16823372 | located in, IEA
- shg1: is active in, HDA PMID:16823372 | located in, NAS PMID:25356590; IEA
- shq1: is active in, HDA PMID:16823372 | located in, IEA
- sib2 (ornithine N5 monooxygenase): is active in, HDA PMID:16823372 | located in, IEA
- sib3: is active in, HDA PMID:16823372 | located in, IEA
- sid1: is active in, HDA PMID:16823372
- sif3: is active in, HDA PMID:16823372
- sim3: is active in, HDA PMID:16823372 | located in, IEA
- sim4: is active in, HDA PMID:16823372 | located in, IEA
- sip1: is active in, HDA PMID:16823372; IDA PMID:19243310 | located in, EXP PMID:11859360; IEA
- sir2 (histone deacetylase, Sirtuin family, NAD-dependent Sir2): is active in, HDA PMID:16823372; IBA | located in, IDA PMID:15545655; IEA
- siw14: is active in, HDA PMID:16823372 | located in, IEA
- skb1: is active in, IDA PMID:11278267; IBA | located in, IEA
- skb15: is active in, IDA PMID:11972773; HDA PMID:16823372
- ski7: is active in, HDA PMID:16823372 | located in, IEA
- skp1: is active in, HDA PMID:16823372; IBA | located in, EXP PMID:12167173; IEA
- sla1: is active in, IDA (existence overlaps single-celled organism vegetative growth phase) PMID:14665462; IDA (existence overlaps meiotic cell cycle phase) PMID:14665462; HDA PMID:16823372; IBA | located in, IDA PMID:17308035; IEA
- sld5: is active in, HDA PMID:16823372 | located in, IEA
- slm9: is active in, IDA PMID:10835386; HDA PMID:16823372 | located in, IEA
- slp1: is active in, HDA PMID:16823372
- slu7: is active in, HDA PMID:16823372; IDA PMID:23754748 | located in, IEA
- slx4: is active in, HDA PMID:16823372 | located in, IEA
- slx8: is active in, IDA PMID:17762865; IBA | located in, IEA
- slx9: is active in, HDA PMID:16823372
- smb1: is active in, HDA PMID:16823372 | located in, EXP PMID:24298023; EXP PMID:26098872; IEA
- smc5: is active in, HDA PMID:16823372; IBA | located in, IEA
- smc6 (Smc5-6 complex SMC P-loop ATPase subunit Smc6): is active in, HDA PMID:16823372; IBA | located in, IEA
- smd1: is active in, HDA PMID:16823372 | located in, EXP PMID:24298023; IEA
- smd2: is active in, HDA PMID:16823372 | located in, IEA
- smd3: is active in, HDA PMID:16823372 | located in, IEA
- sme1: is active in, HDA PMID:16823372 | located in, IEA
- smf1 (Sm snRNP core protein Smf1): is active in, HDA PMID:16823372 | located in, IEA
- smg1: is active in, HDA PMID:16823372 | located in, IEA
- smi1: located in, EXP PMID:16823372; IEA
- smn1: is active in, IDA PMID:10749974; IDA PMID:10816558; IBA | located in, IEA
- snf21: is active in, HDA PMID:16823372; IDA PMID:19168987; IBA | located in, IEA
- snf22: is active in, HDA PMID:16823372; IBA | located in, IEA
- snf30: is active in, HDA PMID:16823372 | located in, IEA
- snf59: is active in, HDA PMID:16823372 | located in, IEA
- snp27: is active in, HDA PMID:16823372 | located in, IEA
- snt1: is active in, HDA PMID:16823372; IDA PMID:22347452 | located in, IEA
- snt2: is active in, HDA PMID:16823372 | located in, IEA
- snu23: is active in, HDA PMID:16823372 | located in, IEA
- snu66: is active in, IDA PMID:15620657; HDA PMID:16823372 | located in, IEA
- snx3: is active in, HDA PMID:16823372
- sof1: is active in, HDA PMID:16823372
- sog2: is active in, HDA PMID:16823372 | located in, IEA
- sol1: is active in, HDA PMID:16823372; IBA | located in, IEA
- sor1: is active in, HDA PMID:16823372; IDA PMID:38830897 | located in, IDA PMID:38830897; IEA
- sos7: located in, EXP PMID:22711988; IEA
- spb1: is active in, HDA PMID:16823372 | located in, IEA
- spb70: is active in, HDA PMID:16823372 | located in, EXP PMID:15314153; IEA
- spc24: located in, EXP PMID:15728720; IEA
- spc25: located in, EXP PMID:15728720; IEA
- spc34 (DASH complex subunit Spc34): is active in, HDA PMID:16823372 | located in, EXP PMID:16079914; IEA
- spd1: is active in, IDA PMID:12695334; HDA PMID:16823372; IBA | located in, IEA
- spe1: is active in, HDA PMID:16823372
- spe2: is active in, HDA PMID:16823372
- spf1: is active in, HDA PMID:16823372 | located in, NAS PMID:25356590; IEA
- spf30: is active in, HDA PMID:16823372; IBA | located in, IEA
- spf31: is active in, HDA PMID:16823372
- spf38: is active in, HDA PMID:16823372 | located in, IEA
- spg4: is active in, IBA | located in, EXP PMID:10759889; IEA
- spi1: is active in, HDA PMID:16823372 | located in, IEA
- spk1: is active in, HDA PMID:16823372; IDA PMID:1899230; IBA | located in, IEA
- spn1: is active in, HDA PMID:16823372
